# AUAGGGA

Organism: Homo sapiens
Source: miEAA, miRBase Seed family mature

microRNAs (1):
hsa-miR-135a-3p
